Gene class: Menaquinone biosynthesis
Species: Homo sapiens
Database: Human Protein Atlas

Genes (1):
- UBIAD1 (UbiA prenyltransferase domain containing 1)
